Gene set: granulocyte chemotaxis
Species: Homo sapiens
Database: Harmonizome dataset GO Biological Process Annotations 2025
Description: The movement of a granulocyte in response to an external stimulus. (Gene Ontology, GO_0071621)
Link: http://amigo.geneontology.org/amigo/term/GO:0071621
Set type: biological process
Association: gene-biological process associations from curated gene annotations
Measurement: association by literature curation

Genes (65):
PDE4B, PF4V1, PTGES2, BSG, CCL8, SYK, S100A8, PF4, PPIA, CCL16, CCL1, CCL11, CCL19, EDN1, TREM1, ADGRE2, PIP5K1C, CXCR1, CCL21, CKLF, CXCL10, CCL2, EDN3, CCL3, PIK3CG,
S100A12, TGFB2, CXCL3, CXCR2, LGALS3, CXCL6, FMNL1-AS1, CCL26, FCER1G, CXCL13, CXCL5, SAA2, CCL4, CXCL9, XCL1, ANXA1, CCL22, JAML, CCL24, CCL4L1, PPIB, SRP54, ITGB2, PPBP, VEGFA,
CX3CL1, CCL27, CCL25, EDN2, CXADR, CCL7, CCL28, CLSTN1, S100A9, CXCL8, PLA2G1B, PIKFYVE, SCG2, CCL5, CCL13
